# PMC7614775-EMS178742-supplement-Proteomics Table 1.pdf-74-PIK3CD PIK3CD

Organism: Homo sapiens
Source: Enrichr library Rummagene kinases
Set type: gene sets mined from supplementary tables of open-access papers
Resource: https://rummagene.com/

Genes (50):
- AP1G2 (adaptor related protein complex 1 subunit gamma 2)
- ARHGEF2 (Rho/Rac guanine nucleotide exchange factor 2)
- ASPSCR1 (ASPSCR1 tether for SLC2A4, UBX domain containing)
- ATL3 (atlastin GTPase 3)
- BCR (BCR activator of RhoGEF and GTPase)
- BIN2 (bridging integrator 2)
- CD14 (CD14 molecule)
- CSDE1 (cold shock domain containing E1)
- CYTH1 (cytohesin 1)
- DCK (deoxycytidine kinase)
- DDX20 (DEAD-box helicase 20)
- FCF1 (FCF1 rRNA-processing protein)
- GMPS (guanosine monophosphate synthase)
- GNPAT (glyceronephosphate O-acyltransferase)
- HINT1 (histidine triad nucleotide binding protein 1)
- HSF1 (heat shock transcription factor 1)
- HSPD1 (heat shock protein family D (Hsp60) member 1)
- INTS15 (integrator complex subunit 15)
- IRF2BP1 (interferon regulatory factor 2 binding protein 1)
- IRF2BP2 (interferon regulatory factor 2 binding protein 2)
- IRF2BPL (interferon regulatory factor 2 binding protein like)
- KDM3B (lysine demethylase 3B)
- LRRK2 (leucine rich repeat kinase 2)
- LYPLA1 (lysophospholipase 1)
- MADD (MAP kinase activating death domain)
- MED25 (mediator complex subunit 25)
- MEPCE (methylphosphate capping enzyme)
- MRPS18A (mitochondrial ribosomal protein S18A)
- MTG2 (mitochondrial ribosome associated GTPase 2)
- MYO1F (myosin IF)
- NCAPH2 (non-SMC condensin II complex subunit H2)
- OPA1 (OPA1 mitochondrial dynamin like GTPase)
- OSBPL3 (oxysterol binding protein like 3)
- PIK3C2A (phosphatidylinositol-4-phosphate 3-kinase catalytic subunit type 2 alpha)
- PML (PML nuclear body scaffold)
- PROSER1 (proline and serine rich 1)
- PTBP3 (polypyrimidine tract binding protein 3)
- PXN (paxillin)
- RAD50 (RAD50 double strand break repair protein)
- RAP1GDS1 (Rap1 GTPase-GDP dissociation stimulator 1)
- RELB (RELB proto-oncogene, NF-kB subunit)
- RHOA (ras homolog family member A)
- RHOC (ras homolog family member C)
- RIF1 (replication timing regulatory factor 1)
- SORL1 (sortilin related receptor 1)
- TCP1 (t-complex 1)
- TMCO4 (transmembrane and coiled-coil domains 4)
- TYK2 (tyrosine kinase 2)
- U2SURP (U2 snRNP associated SURP domain containing)
- ZDHHC7 (zDHHC palmitoyltransferase 7)

Study: PMC7614775
